regulation of ascospore-type prospore membrane formation
Schizosaccharomyces pombe, Gene Ontology annotations

Any process that modulates the frequency, rate or extent of formation of an ascospore-type prospore membrane.

Identifier: GO:1903023
Synonyms: regulation of forespore membrane biosynthesis; regulation of forespore membrane formation; regulation of FSM assembly; regulation of FSM biosynthesis; regulation of FSM formation
Parent terms: is a regulation of cell cycle process; is a regulation of cellular component biogenesis; is a regulation of developmental process; is a regulation of cellular component organization; is a regulation of reproductive process
Regulates: regulates ascospore-type prospore membrane formation
Child terms with annotated genes: positive regulation of ascospore-type prospore membrane formation (1)
Aspect: biological process
Evidence codes: IMP mutant phenotype

Genes annotated directly (1):
- mug27 (protein kinase Mug27/Slk1): involved in, IMP PMID:18562696

Further genes annotated to more specific terms (1):
dma1
